Organism: Schizosaccharomyces pombe
Source: PomBase single-locus phenotype annotations

Genes whose perturbation gives this phenotype (3):
- fus1 (formin Fus1): fus1delta (deletion, microscopy) PMID:41855172
- gpd1 (glycerol-3-phosphate dehydrogenase Gpd1): gpd1delta (deletion, microscopy) PMID:34382996
- myo52 (myosin type V): myo52delta-tail (partial_amino_acid_deletion, Not assayed or wild type, microscopy) PMID:41335110

Phenotype: normal protein localization to actin fusion focus
A cell phenotype in which the localization of a protein to the actin fusion focus is normal (i.e. indistinguishable from wild type).
Identifier: FYPO:0007875
Synonyms: normal protein localisation to actin fusion focus
Parent terms: is a normal protein localization to cytoskeleton
